# termination of RNA polymerase II transcription

Organism: Mus musculus
Source: Gene Ontology annotations
Aspect: biological process
Evidence codes: IBA biological aspect of ancestor; IEA electronic annotation; IMP mutant phenotype; ISO sequence orthology; ISS sequence or structural similarity

A transcription termination process that completes the production of a primary RNA polymerase II transcript.

Genes annotated directly (7):
- Maz (MYC-associated zinc finger protein (purine-binding transcription factor)): involved in, ISO
- Pcf11 (PCF11 cleavage and polyadenylation factor subunit): involved in, IEA; ISS; ISO
- Polr2a (polymerase (RNA) II (DNA directed) polypeptide A): involved in, IBA
- Setx (senataxin): acts upstream of or within, IMP PMID:22767893 | involved in, IBA
- Ssu72 (Ssu72 RNA polymerase II CTD phosphatase homolog (yeast)): involved in, IBA
- Xrn2 (5'-3' exoribonuclease 2): involved in, ISS; IEA; ISO
- Zgrf1 (zinc finger, GRF-type containing 1): involved in, IBA

Further genes annotated to more specific terms (1):
Scaf8

Identifier: GO:0006369
Synonyms: RNA 3'-end formation by RNA polymerase II; RNA polymerase II transcription termination; transcription termination from Pol II promoter; transcription termination from RNA polymerase II promoter
Parent terms: is a DNA-templated transcription termination; part of transcription by RNA polymerase II
Child terms with annotated genes: termination of RNA polymerase II transcription, poly(A)-coupled (2)
